Organism: Homo sapiens
Source: Enrichr library ARCHS4 TFs Coexp
Set type: genes whose expression correlates most with the named gene across public RNA-seq samples
Resource: http://amp.pharm.mssm.edu/archs4

Genes (299):
AAR2, ABCD1, ADAM8, ADORA2A, AKAP8L, ANAPC2, ANKRD13D, AP5B1, AP5Z1, ARAP1, ARHGAP4, ARHGAP45, ARHGDIA, ARHGEF1, ARHGEF2, ARID5A, ARPP21, ARRB2, ARSA, ATG4A, ATP13A1, ATP2A3, ATP6AP1, ATP6V0D1, AXIN1,
BATF, BCL3, BNIP3P18, C5AR1, CARD9, CCDC88B, CCM2, CCR5, CD14, CD48, CD53, CD68, CD83, CDC37, CEBPB, CICP4, CLASRP, CLCF1, CLCN7, COPE, CORO7, CRTC2, CSK, CTSZ, CXCL3,
CYBA, CYBC1, CYTH4, DCAF15, DHX38, DNM2, DOHH, DOK3, DOT1L, DPP7, EDC4, EFHD2, EGLN2, EHBP1L1, EHD1, ELF4, ELL, EMILIN2, EML3, EMP3, ERAP1, EXOC2, FAAP100, FBRS, FCGRT,
FERMT3, FLRT3, FMNL1, FPGS, FTH1, FURIN, FZR1, GAA, GAK, GMIP, GNA15, GNAI2, GNB2, GPR174, GPR68, GPR84, GRAMD1A, GRB2, GRINA, GRK2, GRN, GSDMD, GSDME, HCK, HCLS1,
HDAC10, HDAC1P2, HGS, HLX, HMGB3P32, HOMER3, HSPA7, ICAM1, IER3, IFNGR2, IKBKE, IKBKG, IL10RA, IL15RA, IL1RN, IL2RG, IL4I1, IRF5, IRF7, ITGAX, ITGB2, KCNN4, KDM6B, LAPTM5, LENG8,
LGALS9, LILRB1, LILRB2, LILRB3, LILRB4, LL0XNC01-116E7.5, LRCH4, LRP5L, LYN, MAN2B1, MAN2C1, MAP2K3, MAP3K11, MAPKAPK2, MED15, MED25, METRNL, MGAT1, MICAL1, MMP9, MOB2, MRPL37P1, MSC, MYO1G, MYO9B,
N4BP1, NCF1C, NCF4, NDOR1, NFATC1, NFKB1, NFKB2, NFKBIE, NINJ1, NPIPB8, NR1H2, NR1H3, NRROS, NUCB1, OAZ1, OGFR, OR7E148P, OS9, OSCAR, PARP10, PDCD1LG2, PDE4A, PFKFB3, PFKL, PIK3R5,
PILRA, PIM3, PKN1, PLAUR, PLEKHM2, PLEKHO1, PLEKHO2, PLK3, PMF1, PML, PNPLA6, PPARD, PPIF, PPM1M, PPP1R12C, PPP1R18, PPP1R9B, PPP6R1, PRKCD, PSAP, PTPN1, PTPN6, RAB35, RAPGEF1, RASAL3,
RBM17P2, RBM17P3, RELA, RELB, RELT, REXO1, RHBDF2, RHOG, RHOT2, RIN3, RIPOR1, RNF19B, RNF31, RNPEPL1, RP11-252P18.1, RP11-43D4.2, RP11-641A6.5, RPS6KA1, SAP25, SBNO2, SCO2, SDF4, SGSM3, SGTA, SH3BP1,
SHKBP1, SIGLEC1, SIGLEC9, SIPA1, SIRPA, SLC15A3, SLC2A6, SLC35A4, SLC43A2, SLC75A1, SLC8B1, SLCO3A1, SNX20, SOCS3, SPCS2P3, SPHK1, SPI1, SRC, STAT5A, STAT6, STK40, STX10, STX11, STXBP2, TCIRG1,
TECPR1, TEPSIN, TFE3, TFEB, TGFB1, THEMIS2, THSD7A, TICAM1, TLR2, TMEM259, TNFAIP2, TNFRSF14, TNFRSF1B, TNIP1, TOM1, TRABD, TRAF1, TRAJ42, TRAV16, TRBV21-1, TRBV9, TRMT61A, TRPM2, TRPV2, TSPYL2,
TSSC4, TWF2, TYK2, TYMP, TYROBP, UBALD2, UNC79, USF2, USP19, VASP, VAV1, WASH2P, WASH7P, WDR46, WDR81, XAB2, YJU2B, ZC3H12A, ZC3H3, ZMIZ2, ZNF316, ZNF335, ZNF484, ZNF865

Set: ZBTB17 human tf ARCHS4 coexpression
